Wolbachia endosymbiont of Drosophila melanogaster: curated Gene Ontology annotations
Source: UniProt-GOA
Evidence codes: EXP inferred from experiment

alanine racemase activity (molecular function, GO:0008784)
- aar (L-alanine/L-glutamate racemase): enables, EXP PMID:28640457

glutamate racemase activity (molecular function, GO:0008881)
- aar: enables, EXP PMID:28640457
